regulation of mitochondrial fission
Aspergillus nidulans FGSC A4, Gene Ontology annotations

Any process that modulates the rate, frequency or extent of mitochondrial fission. Mitochondrial fission is the division of a mitochondrion within a cell to form two or more separate mitochondrial compartments.

Identifier: GO:0090140
Synonyms: regulation of mitochondrial division
Parent terms: is a regulation of mitochondrion organization; is a regulation of anatomical structure morphogenesis
Regulates: regulates mitochondrial fission
Child terms with annotated genes: positive regulation of mitochondrial fission (1)
Aspect: biological process
Evidence codes: IBA biological aspect of ancestor

Genes annotated directly (1):
- ANIA_04955 (RING finger domain protein): involved in, IBA

Further genes annotated to more specific terms (1):
capA
